GO term: positive regulation of satellite cell activation involved in skeletal muscle regeneration
Species: Gallus gallus
Database: Gene Ontology annotations
Description: Any process that activates, maintains or increases the frequency, rate or extent of activation of satellite cell involved in skeletal muscle regeneration. The activation of satellite cell is the process that initiates satellite cell division by causing it to move from quiescence to the G1 stage of the cell cycle. The cell swells and there are a number of other small changes. The cells then start to divide. Following cell division the cells will differentiate.
Identifier: GO:0014718
Parent terms: is a regulation of satellite cell activation involved in skeletal muscle regeneration; is a positive regulation of skeletal muscle tissue regeneration; is a positive regulation of cell activation
Regulates: positively regulates satellite cell activation involved in skeletal muscle regeneration
Aspect: biological process
Evidence codes: IEA electronic annotation; ISS sequence or structural similarity

Genes annotated directly (1):
- CAPN3 (calpain 3): involved in, IEA; ISS
